RNA Polymerase II Transcription Initiation
Homo sapiens, Harmonizome dataset Reactome Pathways 2024

Link: https://reactome.org/PathwayBrowser/#/R-HSA-75953
Set type: pathway
Association: protein-pathway associations from curated pathways
Measurement: association by literature curation

Genes (47):
- TAF7L (TATA-box binding protein associated factor 7 like)
- GTF2H1 (general transcription factor IIH subunit 1)
- POLR2J (RNA polymerase II subunit J)
- MNAT1 (MNAT1 component of CDK activating kinase)
- POLR2F (RNA polymerase II, I and III subunit F)
- TAF15 (TATA-box binding protein associated factor 15)
- POLR2L (RNA polymerase II, I and III subunit L)
- ERCC3 (ERCC excision repair 3, TFIIH core complex helicase subunit)
- GTF2H3 (general transcription factor IIH subunit 3)
- POLR2H (RNA polymerase II, I and III subunit H)
- TAF7 (TATA-box binding protein associated factor 7)
- POLR2G (RNA polymerase II subunit G)
- TBP (TATA-box binding protein)
- CDK7 (cyclin dependent kinase 7)
- POLR2K (RNA polymerase II, I and III subunit K)
- POLR2E (RNA polymerase II, I and III subunit E)
- POLR2B (RNA polymerase II subunit B)
- TAF11 (TATA-box binding protein associated factor 11)
- GTF2H4 (general transcription factor IIH subunit 4)
- TAF13 (TATA-box binding protein associated factor 13)
- TAF4B (TATA-box binding protein associated factor 4b)
- TAF5 (TATA-box binding protein associated factor 5)
- GTF2F1 (general transcription factor IIF subunit 1)
- GTF2B (general transcription factor IIB)
- POLR2C (RNA polymerase II subunit C)
- TAF1L (TATA-box binding protein associated factor 1 like)
- TAF3 (TATA-box binding protein associated factor 3)
- TAF2 (TATA-box binding protein associated factor 2)
- TAF12 (TATA-box binding protein associated factor 12)
- POLR2I (RNA polymerase II subunit I)
- GTF2A1 (general transcription factor IIA subunit 1)
- GTF2E2 (general transcription factor IIE subunit 2)
- GTF2A2 (general transcription factor IIA subunit 2)
- GTF2H5 (general transcription factor IIH subunit 5)
- ERCC2 (ERCC excision repair 2, TFIIH core complex helicase subunit)
- TAF4 (TATA-box binding protein associated factor 4)
- CCNH (cyclin H)
- TAF6 (TATA-box binding protein associated factor 6)
- TAF9B (TATA-box binding protein associated factor 9b)
- GTF2F2 (general transcription factor IIF subunit 2)
- GTF2H2 (general transcription factor IIH subunit 2)
- GTF2E1 (general transcription factor IIE subunit 1)
- TAF1 (TATA-box binding protein associated factor 1)
- POLR2D (RNA polymerase II subunit D)
- TAF10 (TATA-box binding protein associated factor 10)
- TAF9 (TATA-box binding protein associated factor 9)
- POLR2A (RNA polymerase II subunit A)
